Classical CD4+ T cell, Brain, Glioblastoma
Mus musculus, CellMarker 2.0

Papers: Immune phenotyping of diverse syngeneic murine brain tumors identifies immunologically distinct types. Nature communications 2020 (PMID 32764562)
Tissue: Brain
Condition: Glioblastoma

Marker genes (4):
- Cd3e (CD3 antigen, epsilon polypeptide): reported as CD3; experiment (PMID 32764562)
- Cd4 (CD4 antigen): experiment (PMID 32764562)
- MHCII: experiment (PMID 32764562)
- Cd44 (CD44 antigen): experiment (PMID 32764562)
